# pronucleus

Organism: Homo sapiens
Source: Harmonizome dataset GO Cellular Component Annotations 2025
Set type: cellular component
Association: gene-cellular component associations from curated gene annotations
Measurement: association by literature curation

The nucleus of either the ovum or the spermatozoon following fertilization. Thus, in the fertilized ovum, there are two pronuclei, one originating from the ovum, the other from the spermatozoon that brought about fertilization; they approach each other, but do not fuse until just before the first cleavage, when each pronucleus loses its membrane to release its contents. (Gene Ontology, GO_0045120)

Genes (4):
DPPA3, METTL23, STPG4, TET3

Link: http://amigo.geneontology.org/amigo/term/GO:0045120
